snoRNA guided rRNA pseudouridine synthesis
Saccharomyces cerevisiae S288C, Gene Ontology annotations

The intramolecular conversion of uridine to pseudouridine in an rRNA molecule during ribosome biogenesis using a snoRNA guide that targets the position of pseudouridylation.

Identifier: GO:0000454
Parent terms: is a rRNA pseudouridine synthesis
Aspect: biological process
Evidence codes: IBA biological aspect of ancestor; IDA direct assay; IMP mutant phenotype; ISM sequence model

Genes annotated directly (10):
- NHP2 (snoRNA-binding protein NHP2): involved in, IDA PMID:22085967
- NOP10 (snoRNP complex protein NOP10): involved in, IDA PMID:22085967
- SNR35 (ncRNA): involved in, ISM PMID:15306656
- SNR32 (ncRNA): involved in, IMP PMID:9160748
- SNR3 (ncRNA): involved in, IMP PMID:15306656; IMP PMID:15923376; IMP PMID:9160748
- GAR1 (H/ACA snoRNP pseudouridylase subunit GAR1): involved in, IDA PMID:22085967; IBA
- SNR189 (ncRNA): involved in, IMP PMID:15306656; IMP PMID:15923376
- CBF5 (pseudouridine synthase CBF5): involved in, IDA PMID:22085967
- SNR34 (ncRNA): involved in, IMP PMID:15923376; IMP PMID:9160748
- SNR49 (ncRNA): involved in, IMP PMID:15306656; IMP PMID:15923376

Complexes and other annotated entities (1):
- Box H/ACA ribonucleoprotein complex: involved in, IDA PMID:22085967
